# plant (part 2 of 2)

Organism: Homo sapiens
Source: Harmonizome dataset TISSUES Text-mining Tissue Protein Expression Evidence Scores
Set type: tissue
Association: protein-tissue associations from automated text-mining of biomedical literature
Measurement: association by text-mining

Any of a kingdom (Plantae) of living things typically lacking locomotive movement or obvious nervous or sensory organs and possessing cellulose cell walls. (BRENDA Tissue and Enzyme Source Ontology, BTO_0001481)

Genes, continued:
IPMK PITX2 MAX SIL1 PYCR2 ARMC5 PAFAH1B1 MADCAM1 RGL3 CENPS SCAMP3 ADD1 CCL13 C16orf82 ATP2B2 RPL12 CTSE HTRA2 WASH7P LRP4 INPP1 CRHR2 GATA3 MAP3K6 FPR1
GADD45A GCOM1 CMC1 AMPD3 ANK2 WASHC1 GMPPB SPIC NUDT3 SLC10A1 ELOVL6 TBX3 PPP1R1B GLTP RIOX2 PDLIM2 NR1H3 LARGE2 TMX1 MLEC AXL TMSB10 NONO ROBO3 SLC6A19
DIDO1 PYCR3 ECM1 MRPL27 WASH6P PRCD DCLK3 HDX GZMA DIS3 MCOLN1 EXOC6B RAB3A SEPTIN8 SPTLC1 XPO6 IFT52 SKI IFI44 TNN SYPL1 MARS2 KIF1B JUND NME1
SIK1 PRKCD CGB3 FLT4 PIP5K1A UNC45B TMEM38B CGB8 ACVR1 LMOD3 MX2 TJP2 THRB TPST1 NEURL1 LPCAT1 ENDOU IDE CEP135 CCDC27 RBSN H3-5 CHRM1 TOR2A NAMPT
PPP1CC SDC3 SNX3 PMPCB BLM GLUD2 CTLA4 STOM SEMA5A CPT1A SH3YL1 SYNPO XPA FABP7 FOXA2 MPV17 GNPTAB MFN1 TIMELESS KLK1 PNPLA6 LTA GCFC2 SLC7A11 GJC2
BTG3 STRC STRCP1 CHD7 DIMT1 OR1L3 FAIM2 CDH19 HSF5 RAD50 GFRA1 CRYGC C1QTNF5 EPRS1 CKAP2 LIMA1 MYO7A KRT4 ITGB6 CAPZB CTDSP2 CASP2 ABCC2 VHL SYN2
FTSJ1 ETS1 VCP GNRH2 DDR1 MZT1 CDA PEX6 NRP2 CNTLN FMNL3 ADRB1 KLK11 POLM FGFR4 PHF19 ENOX1 PPP1R8 DMTN PTTG1 FER RPL21 CPA1 TDO2 MSC
TMEM259 MYCL SMN1 HMX2 NEDD1 GPR15 NFS1 WNT8A EPS8 DHCR24 AMBP MC1R UPF2 SYCP1 DPP10 RHOD CHD1L C6orf15 PLEKHN1 UBE3A RPP14 LAMC1 IGLV2-14 TRADD NME2P1
SRP19 MATN2 TLR5 UBE4A POMP KERA OLIG1 COL13A1 H1-2 RAB25 PYDC1 SLC1A5 PLK4 NAGA NUP62 PRAM1 MTDH NIT2 ANAPC13 RYR2 TBCE SLC27A1 TUFT1 HNF1A CLK1
GLYAT MIR222 SKP2 DTNB FTCD SNX2 FOXJ2 ROM1 PEX16 SRGN NAALAD2 KRT85 ACTN4 CLN5 RPL35 DPF2 PIGC ZEB2 GPR55 PODXL NOBOX SNTA1 GLMN OR10T2 MNS1
C4A ALAS2 LAMB1 SUN1 PRSS30P EFNB3 NSD2 PARP15 TCF7L2 XYLT2 HRK PEX10 CACNG3 ASIC2 ZDHHC23 NIT1 TRMT1 SSX1 SNTB2 ADD2 BNC1 PHF10 TBX21 HCAR2 TUBA3D
SETX SSPN AXIN1 HINT1 CENPC ADAM17 CRNKL1 VAMP2 DAO LIFR LYN KLK8 DRD1 SHISA3 SEC24A RPL13A PON3 BRWD1 SELENBP1 CD74 CDK8 PSORS1C2 CTRB2 CGB7 SYNE3
BRD4 PAX5 ZFYVE9 PIP5K1B CCL8 MEMO1 ID3 AUH NFE2 SUGP1 CD47 CYREN KL PAM16 TRPC5 ITGAV DLX3 BUB1 PRSS58 PMP2 UQCR10 NOP58 POLB SETDB2 CGB5
VAPA FLOT1 LCOR HPGD FANCM ABT1 CLEC7A BNIP2 SFRP1 PRDX1 NHEJ1 EVPL COX15 ADD3 GCAT UBTF TAS2R19 AFM COA8 VPS39 SELPLG UBE2D2 CLDN4 SLC26A3 CETN1
HMGCS2 LTBP1 CNTNAP2 ZEB1 USE1 SAA4 DDB2 HGFAC PEX19 NAPEPLD TOMM5 RSPH1 CYP2C8 DTL ATP8A1 RANBP1 DNASE1L1 ANAPC4 ZFP62 CDC26 TAP2 HARS2 WDR53 CPQ NARS2
AP1M1 GNL2 MAP2K4 TAF9 CDK5R1 ESYT1 POC1A TUBA3C CLP1 SLC25A31 GLYCTK DUSP12 POP5 REXO1L1P CLPTM1 ZNF830 EXPH5 ASPG DUSP8 EFTUD2 PRKCSH YY2 ACAT2 MDN1 RPP30
PDCD10 ASGR1 DBF4 SARM1 RBMS2 ASB2 HLA-DRA FAM107A PFDN2 MRM1 STK16 ASGR2 TMEM216 INCENP HJV OSBPL3 SCRT1 RPA1 MAB21L1 UBE2L3 SLC71A2 PDCD11 NIPA1 HTATIP2 CCNK
TBL3 SMCP NPW NUDC PANX3 TFR2 SRPX NOTUM SLC37A1 API5 GSDMA OR3A2 TMSB15A LIN7A CCT5 AP3B2 OR10J5 ALDH6A1 NACAD PRB1 MED20 PSORS1C1 CAGE1 ZNF675 ZFYVE19
SYNRG PSPC1 EIF3E LIPK MAPRE1 CDC16 CER1 SLC16A7 TRIM47 RETNLB SERTAD1 COPS8 POLD1 POU2AF1 RPL23 BZW1 TTC1 POLN TNPO2 PLAC8 WFDC5 BDH2 FKBP1B EMX1 NFX1
MAPK1IP1L CXCL16 ANXA3 ZDHHC22 CHMP1A SPTSSA WFDC12 FPGS CHAF1A SGSM3 TMEM190 DTX1 FKBP1C TRBC1 SLAMF9 DEFA1B DYNC1I2 PRDM11 TMEM204 CSTL1 NOB1 XPO5 DEFA1 TUBB1 SCHIP1
ARF6 TCN2 STING1 MYLIP GRIK2 RHOV CDC5L ACP7 NANOS3 RAD51C NT5C1B RNASE10 HAPLN2 CORO1B WWOX DAZAP1 NLE1 ATP13A3 CHMP4C ABR SNTN APEX1 BARD1 WNT3 PRR14
UBE2D4 RPL27A MIB2 TRIM46 SMARCC1 TSR1 ODAD2 C1D PLD5 CSMD1 DNAAF10 FRMD6 UBE2E1 SLC4A9 UBE2T CAPG KLF2 ALDH4A1 NKIRAS1 SLAIN1 VPS52 FOXRED1 PDILT RAP1A RBX1
UBE2C VAX2 PPP1R18 ALG6 PSMD13 UBE2E3 ETV1 DKKL1 UCK1 UCKL1 AQP9 CALR3 FMN2 TEKT4 ASPDH RFC3 ST7 PRAMEF10 LGTN DPP9 RPE65 ADRB3 PRPF19 RAP1B HSPE1
PDPR AP3B1 ARFGAP2 NAGLU RP2 GSE1 ACTR1A MYL6 AKNA SIN3A SENP6 FYTTD1 SOX1 SDHAF3 SPOCK1 MRE11 DPY30 NDUFAF6 SYCN C1QL3 COL6A5 NCKIPSD IDI2 DRD4 PCDH11Y
LPCAT2 CCDC34 EQTN HLX OR2H2 CMKLR1 CABP1 BDH1 TFCP2L1 ELF4 KRT2 TCF19 TEKT1 FMNL1 MYPOP SPIRE1 CDX4 CYFIP1 TGIF2 OOSP1 COPB1 CLCN1 CELA3A TMA7 DBN1
NYX BAZ2A CDC42EP2 RHOF GAGE12I AKIP1 POLR3B PKP2 H1-8 SYCP2L STYX GGCT RSPH6A PDCD7 PPP6R1 ZFYVE21 RAD51AP1 HEXB NASP PCSK2 PRTG RPAP3 GRID1 SPATA22 ANKRD22
DTX4 SSBP3 MKRN1 ZFTRAF1 CACTIN CLDN22 COG7 NTHL1 PHPT1 FBLIM1 HPSE2 FBXO38 PCDH9 MYO1E SNCAIP KRT34 WDHD1 PRP4K PDHA1 PCDH11X CAPSL CLCN6 TBX6 PRKD3 TUBE1
PSD3 BEAN1 MAGEB16 GPRC5B TLK1 PRKACG CLGN UGGT1 SNAP91 UCK2 NUDT11 NKX2-5 SAP30 MYOM3 HIP1 TMEM154 SIX5 ATP7A AGGF1 LIPT1 PIGB SF1 SLC25A29 KRT77 TRAK2
TEKT3 ATAD3C PRM1 SLC35B4 GMPR RAPGEF5 SHC4 NPFFR2 NIPAL4 KCNT1 ARPC3 TBX5 COL11A1 PCYT1B PFDN4 ADH6 BSX TAGAP CD226 MATN4 BASP1 RSPH4A PKP1 PCDHB3 PRICKLE4
HAPLN1 SLC30A5 RGS2 SPTSSB FAT2 POLE BCAS2 ECSIT ELK3 UBE2G2 LYST PRG2 TRIM29 IGLV3-9 PADI3 ACSM3 RAI14 REG3A OSTN RPL9 PIM2 RHOC TAMALIN MARK4 HSPB1
STK4 CTDSP1 CHRM5 UQCRQ DDA1 GSX2 SFI1 MOB1A SLC27A5 SUPT20H RNF115 UBE2I IQCH HESX1 METTL3 SPHK1 AMN1 CD2AP GLRXP3 PIGP FETUB WLS CCT2 FBF1 EFHC2
RENBP POU3F2 L1TD1 ZMIZ1 TAF1 STC2 EIF4A2 HIVEP2 SPRY1 DGKA PRSS8 GJA5 DEDD RPL8 NUP107 WASL PCSK5 CDH7 TRMU ADGRG6 ABCC11 DBI TTI1 MOB1B CCNA1
GNA12 CRYBG1 TMEM102 UBE2A UNC119 NPC1 CST2 BRWD3 USP18 ATG10 RAD18 STAG3 CUL3 MMP15 TBC1D19 CCHCR1 METRN MIPEP CACNA1F CAMKK2 SMAD5 GJB3 VANGL2 BIK DSC2
TCF7L1 UTP23 TMEM67 PITPNM1 FLG2 CHRNA7 FZD7 SCAMP2 HERC5 MARCHF2 AKR1D1 XRCC2 CREB3L4 ARFRP1 ANGPTL7 NFATC3 MPV17L ATP13A1 ADGRE1 POFUT2 ORMDL3 KCNQ5 PRICKLE1 NAGK PCDHA1
HBG1 RD3 GSK3A EDIL3 TUBD1 PIAS2 TEKT5 KRT6C IFIH1 SYNPO2 GBX2 PES1 ITGB8 TRAC CRB2 THEM5 PKDCC FNIP2 USP1 DEFA4 ZNF197 FCER2 OMA1 PDE4D LIN9
CYTIP MTA1 UGT8 ADAP2 DDX6 MUC15 PSMD2 LOXL3 IFNL3 MGARP AQP12B ITGAX CXCL17 POU3F1 SF3B3 COPS3 OBSCN SNRPD1 RAB11FIP3 IL21R LMOD2 VPS36 H1-7 ALKBH2 KDM5B
ATP2A3 LAMA1 DEDD2 REG1B AP2B1 LDB1 DEFB113 HRNR RPL15 CAPN15 PVR KIF16B LHX1 INHBA NYNRIN CITED2 PCBP4 POLG2 SLC8A2 TNP2 SF3B2 FGF3 ALOX12B SETD1B ASPRV1
RAB9A MAP3K5 TPK1 CASP14 TECTB SLC2A5 C20orf144 STN1 SH3GLB2 SELENOI ENTREP3 HFM1 MLF2 KIFC3 HS3ST5 FNIP1 CD2 ARHGAP5 CPOX PPARD KPRP ACTR3 TBC1D10A EIF5A2 TSGA10
RAB20 CIB3 ONECUT3 SLC26A9 KRT39 CCT8 MRPL11 DNAJB6 IGF2BP2 TWIST2 SAFB TFF1 SPAM1 PALB2 ADH7 MYO9B PTX3 PAK3 AQP7 GSTT2 CDC42EP4 USH1G GDF3 PRSS12 VTI1B
SACK1H JPT2 UCN3 RASGRP3 TGM5 GSTT2B CTNNA3 LGI1 HLA-DQB3 PRKCI OSTF1 PLET1 RPA2 EIF3F CENPH ASPM ARL8B KTI12 PSMC3 USP13 GNB4 TAF13 PRKCZ PSMB8 STC1
UBN1 DBR1 KRT74 SI SKAP1 AMY2B KIF22 CBY1 MTBP IGLV9-49 SSBP2 ZNF85 SVIL CMPK1 ISG15 MED26 RCSD1 RPL29 YY1 SAMD4B RHOBTB2 NKX6-2 TET1 TANC1 TAF1L
IGHE POU3F3 KRTAP5-5 ZSCAN4 TBX4 NTAN1 HCK C19orf33 ISM2 RIPPLY3 CCNT1 HPS4 CHST8 ANGPT4 SFMBT2 MUC17 ASCL2 CETN3 KRT12 PCNX2 ZIC4 FEZF1 SPRR1A PRKAB2 GPS2
PEBP4 PTP4A3 RECQL ACP4 PTX4 KLF5 FADS3 LRATD2 HTR2A SSH3 SLC25A4 CRPPA DLGAP5 HDAC5 THBS2 LOXL4 PRKACB CCSER2 TPD52L1 GINS4 GPAT4 IK ADAMTSL4 TEAD1 ECM2
GFI1 HMX3 DNAH10 PTGDR2 MYOCD PLXNA2 YBX2 ALKBH1 H3C7 H3C8 H3C4 H3C12 H3C11 H3C2 DNAH1 USP4 TXK AJAP1 CELA2A DVL2 PCCA CFI RGS4 KRI1 INTU
HOXA1 TCTA DCK GPR139 SIPA1 KRT72 LRG1 SND1 COX7C CBX1 KCNH2 WNT11 ASTL BBS9 WNT9A SHE TNKS CDH8 RAB23 DDAH2 FLYWCH1 FYCO1 PTGIS ETS2 DAGLA
CCL24 NAPRT FAF2 MYH13 TBX20 CTBP1 KIFBP MEST MFRP WNT2B ZBTB20 OR2B2 TPCN2 P2RY6 PCP2 IL13RA1 CITED1 KMT2B IGLV2-8 SHROOM2 PIK3C2G P4HA2 POLR1A TAS2R3 PPIL6
U2SURP RASGRF1 CUBN ARHGAP6 CLCA1 MYH15 SH2D4A ARHGAP44 RASD1 DAAM1 MAS1 UQCRC2 KCNJ8 TFAP2C NAPSA ANGPTL2 TRPM3 HOXB5 VWC2 TGFA GABRB3 SPRR1B ZKSCAN5 KREMEN1 OAF
ICAM2 FCF1 SNCA UNC50 AKT3 FCGR3A LGR4 PLEKHO1 LDHAL6B DPCD AGFG2 ASIC1 CLNS1A MC5R CSRP2 KAT5 SLC43A2 FUT1 CLCA4 SEC23A ZRANB2 LDLRAP1 GBA1LP XIRP2 MIS18BP1
GFPT2 ARL2 CTF1 ABCG1 MESD SPA17 ANKRD1 HADHB TAB1 TRIM33 FAIM EPAS1 SLC22A11 KCNA5 TXNDC12 CDKL5 CHRNA10 IGF2BP1 BHMT C2CD4B SLC16A5 TACO1 ATXN2 CC2D2A HDAC8
ZNF217 UNC13A SCN5A RPS19BP1 MRI1 C3orf18 TGM3 FERMT2 TRAPPC2 ISL2 KCNJ2 MMGT1 EHF AADAT LDLRAD4 ST14 TFIP11 SMC2 MYL6B RLIM PRCP ELOA NCK2 PXDN GLG1
CLCA2 SLC9A6 TGIF1 MVD KRTDAP TLN1 SNRPB TBATA FAM3C AJUBA PLA2G5 PRDM2 BLOC1S1 CACNA1I CUL4B GABRA1 HRH3 ZNF644 KRT37 GRK2 ATL3 RPL7A ZMYM2 CNNM2 PSMD14
SLCO4A1 TBXT TIMM10B EPB41L2 MAP2K3 INTS6 TRPM4 ARHGAP8 SLC16A6 LMF1 CD163L1 SNIP1 LACRT RYBP HOXA13 VGF ALDH1L1 PEX12 CLDN2 KRT73 PIK3C2B PEAR1 CTXN3 GRHL3 GZMH
EPYC POU3F4 RAB22A NPPC POLR3H FRRS1 MEF2D SALL1 FIZ1 POLR1H TMEM200C TMEM200A PPP1R12C ATG101 SOX15 MAPK7 MYH7B MYH8 CD274 DACT3 DEGS1 OR3A1 SULT2B1 RBP3 PINK1
ESF1 BRD3 IFI35 CENPB TBCB TEK CHM ANGPTL4 IP6K1 KCNE1 SCGB2A1 JPH2 AMOT TREML4 VAMP3 BLOC1S2 S1PR1 TRIM28 PCDH18 PCDH17 TROAP MRRF GABRB1 CLSPN BRI3
CTSF CRIPTO KRT25 CSNK1D UFM1 ITGAE PADI4 C1orf167 COX7A1 CREB3L2 PAX1 P4HA1 GPR143 BORA NCF2 PRB4 ZBTB32 DDR2 MAB21L2 CRYGN STYK1 PPA2 ATP13A4 CCL22 RAP1GAP
CPT2 CERK THBS4 BMPER PCP4 CTNNA1 NELFCD CREB3L1 ZIC1 GFOD2 TUBG1 AGXT2 LMTK2 C21orf91 SUCLG1 SRSF10 DAGLB DNAJC15 TMPO AIPL1 HLF SNRPD2 DDHD1 PSD2 FBXO7
HLA-F HCG4P11 HDAC4 BAG5 GTF2H2 WTIP INPP5A CISH SCN1B KCNJ5 CALHM3 SYNCRIP NFATC4 TFEB FERMT3 DHX8 SPDL1 RCOR1 LGSN SYT1 XYLT1 KCNJ12 HIC1 ZNF32 RBM15
EGLN1 CDK9 DIO1 TMEM35A KRT28 CREB3L3 NDUFA8 CLEC14A ZWILCH RPL7P32 TMEM44 CETN2 DEFA6 ANO6 POU4F3 GABPA PI16 NRG2 DNAJC6 LRPAP1 MSLNL HLA-DQA1 ALOX15B STRADB NDUFB4
PALS1 OSTM1 CEP104 TGDS SH3RF1 HIBCH PHACTR4 CYP2J2 VKORC1 CPAMD8 UTF1 GATA5 GLRX2 GULP1 TBX18 E2F6 DNAI1 PPIB KHK JPH1 THYN1 MTCH2 CRADD IFT88 TTF1
PLD4 AGTR1 ISM1 ACSL5 HERC2 GSTO2 MAGEA9B MAGEA9 S100A8 CMPK2 CELSR3 MYO9A OVCA2 NDE1 IGHMBP2 HES1 APOH PKD1 DFFB CHKB RBBP7 PLIN4 DHX40 DUSP26 LRCH1
ROBO2 AKAP17A GJA4 HGD CKAP2L PRKD1 EHD3 FABP1 MLXIPL SPINT2 TMPRSS11E GRXCR1 KLK6 CDC42EP3 RILP HMCN2 EXOG SLC25A22 MARK3 GBGT1 PIK3CB ACRBP CD58 KRTAP19-3 GGA1
MFAP1 SPOP C8A OPCML CDV3 PPP1R12B SEC62 ATP9B FUZ NUP93 GMEB1 UPK1B MVP PSMA6 CACNG4 ITPR2 KCNAB1 SYPL2 RAB10 RXFP3 NBPF12 CTTNBP2 GJB4 RTF1 HSPA1L
LRP6 NVL ANXA11 IGSF6 PIWIL2 KCNJ4 UBR2 ZNF253 ARL2BP BPIFA1 GRAP TNP1 SRP14 XIRP1 GALT SGK2 SCNN1G SLCO1C1 RNF135 LSP1 RPA3 POU4F2 CBR4 PEF1 HSPB2
RNASE2CP ECE1 PRKAG2 CDCA4 QRFPR KCNE2 RSPO1 TNFRSF8 CYP3A5 ZNF410 OR6B2 AFDN PRKG1 SMC5 SCARA3 TAC4 GREB1 ADCY8 SAMD8 IL31 ALS2 EDARADD SFTPA2 AQP11 PSCA
FARSA CACNA2D1 NXF1 RTP4 PCLO TMEM43 TMLHE CSPP1 F13B LOXL2 RORB CD1A CXCL14 TIGAR RECQL4 AAK1 NTRK2 TTL PPIC SERPINB4 KCNIP2 MT3 SUMO4 SAR1B MESP1
MCTP1 CCL15 MUC13 DUX4L8 VENTX TOP3B OSMR NAT2 KIF18B TACSTD2 LBX1 CACNA1C ADM2 RANBP10 CTRB1 NTN3 SCML2 MYL12B NIPSNAP1 NDUFB5 FGF18 EPB42 TPCN1 SNAI2 DYRK1B
HDAC6 TET2 KCNJ10 INTS1 NR0B2 TRPM7 SLC11A1 FAM170A ITGB1BP1 HOXB1 SMG1 BYSL BHLHE41 DFFA APOA2 B9D2 NUMB CIMIP1 CLDN8 ADGRE2 IL13RA2 GSPT2 EHMT1 ETV7 SLC4A3
STX12 DNAJC10 IL16 NR2F1 FOLR2 KCND3 PACSIN2 MC3R TIGD3 NINJ1 DEFB104B ARHGEF25 ATP5F1A GLIS3 RTKN SERPING1 UTY NR2E3 GNRHR2 NAT9 CYBA SFMBT1 ERMARD PGRMC2 CTC1
VLDLR KIF2A RAB18 RAE1 SLC2A4RG TNKS2 PLIN5 SCIN PRDM16 NPY2R NCS1 SLC39A6 TTC6 GBF1 NETO1 ICAM5 GDF9 FMR1 EGOT NIPBL HOXD8 HMGN3 WRAP73 TSKS DPYSL3
PPP1R9B BNC2 CHD3 ARHGEF18 HOXB7 KAZN CYP4B1 NUP160 GALNT6 ADCY6 RBP7 PKD1P6 PRMT5 PSMG2 PLCB1 CDC45 RXRB SERPINB11 GDA TXNIP AKAP7 SYT2 RFC2 CLDN10 KCNJ3
ICMT TENT5D KLF15 IL2RG CD8B NUAK2 IP6K2 HLA-DPA1 NEUROD1 ITCH SPTLC2 KRT84 MAST3 CYTH1 COL6A2 ARPC1A ELSPBP1 SLC9A3 CD79B APOC2 B9D1 WNT7B BAIAP2L1 FBXW7 IRX4
NAP1L1 PSMD6 DRC4 CXCR6 SORBS2 TPPP PDGFC LVRN EPHA3 RPGRIP1L BEND3 MEI1 ADRA1A INCA1 APCDD1 GRM3 AHNAK2 FOLR1 MAPK11 UNC45A PAGE1 DCHS1 GLYR1 QRSL1 AKAP1
THAP3 MED6 GGTLC2 SS18 DIXDC1 FGF17 TRIM72 DMRT1 PSMC6 MST1R GYS1 PROKR1 TADA1 SRL KCNE3 LNX1 IGHV4-31 KCNN2 NEUROG2 PEX7 OLFM2 CNTN6 NR5A2 LY86 ANKRD6
PZP CAVIN1 TAS2R7 TBK1 KRT24 STMN1 PNMA6A HLA-DQB1 GJB5 VPS29 GPR108 POMT2 CPE CCIN TMOD2 NME6 NRF1 CCR4 TBXA2R LRIG1 HAX1 BHLHA15 ANKS1B HINFP DKK2
ZNF35 BCKDHB RBM14 KALRN SERP1 NARF WNT2 TSLP FOXO3 SPATA7 SPCS1 MYBL1 LAMA5 PRLHR SMAD1 PSMA7 DENR ZFPM2 ADIPOR1 ITGB1BP2 PLAC1 DHRS3 BMP10 TENM1 GMPR2
AHCYL1 HOMER1 RAB27B OTOR CORIN SLC9A1 AZIN1 MSI1 GPR148 DUX4L6 SMYD1 GPRC5D BTG4 NCF1C PAM FLI1 CACNB2 MIOS CYP26B1 TMEM170A LRRC10 FGD5 RAB5C TDG NR2C2
MYH3 TAF10 PRPS2 KRT26 CHEK2 RLN1 TTYH1 CHTF18 NGDN HOXC6 APOL4 HOXB6 LEAP2 PTPN22 SCNN1A RIPK2 PURA JAM2 PGLYRP1 KRT38 ALDH9A1 CDC27 ARL6IP4 FREM1 CDX1
PNPLA1 IQGAP3 NUCKS1 ASB14 CCPG1 FKBPL RGS3 ESCO1 RAPGEF3 PKMYT1 PPP1R11 PAGE5 SAMD9L NCF1 SKIDA1 ADRA1B NAV1 DTYMK SPON2 FPGT SLC4A11 UCN2 SLC22A9 PDE3A POMT1
PMS2P1 SERF1A SERF1B USP5 ADAM10 GIPC2 GADD45B UBQLN3 BARX1 KCND2 IRS2 S1PR5 MUC19 LGALS3BP HOXC12 RBM8A PLAG1 THRSP KCNK9 RAPH1 SLC5A9 OVGP1 DGKZ AGRN CBX3
INHBB TMEM132D POLQ FEZF2 FGF11 TBC1D4 VPS13D EML2 SEMA6B CRABP2 ADGRG5 GAS6 STAMBP CERS1 PFKFB1 PLPP1 PRPS1 HOXB3 TRIM55 RPS6KA2 SNF8 PKD2 MUC20 PTPRS CLCN3
DSG4 PHIP PCDH7 SLC2A4 RMDN3 POPDC2 NBPF15 ULK1 MREG SPINK6 ZIC3 KCNMB1 SSH1 FGR UTP20 RAB40AL CCT4 POPDC1 NPR3 HAVCR2 BCAS1 TIMP4 PAK4 PCGF2 SDR16C5
PDLIM3 CACNG7 CRK IL11 BABAM2 ADIPOR2 GPC4 MAPKAPK2 SALL2 TBC1D1 RBM5 ALPK3 RGS5 EPOR FHL2 RXRA RNF25 CHID1 STX4 FRAS1 ABCA12 PSG8 SLC29A2 FCER1A AKAP5
ADGRF2P OR6Y1 FAM167A CRABP1 H1-3 LRP3 SLC75A1 CDC37 DNAJC7 ARMC3 RPS6KA5 APTX DYNC2LI1 LSM7 RAB37 FZD5 RRAGB RBM20 HES3 CUL4A CAVIN4 RNASE7 SPON1 MIA H2AZ1
FBXW10 WIPF3 MIRLET7A3 NEIL2 NMB AQP12A FCSK GBP3 PARM1 FZD8 GAR1 ARL6IP5 STX3 CLEC1A MRPL39 RIPK1 TLE4 DPH1 SERPINB10 PRCC SGCB ATAD3A GIMAP8 CRB1 RUVBL1
NCAPD2 FEM1B PROKR2 ARMC9 TUFM CEACAM6 MALL TLE1 BCL2L13 RIMS1 PROC FZD10 EYA4 SSX2B BDKRB1 MIR221 GPRC5C HCLS1 WWTR1 PTPN13 SLC29A4 NANP SCO1 HSD17B2 ADGRB1
RAMP2 SFXN3 SGTB ATP1A1-AS1 PSG9 RNF19B DLG1 MUC12 MDS2 NUF2 FCGBP TAB2 LPXN FOXI1 THAP5 TAFAZZIN DRG2 SGK3 MECR CCDC62 ADO FBXO42 CHI3L1 FOXP2 PRAMEF6
TJP3 PCDH10 OTOG INPP4B RAMP3 EPHX2 HOXB8 EEF2K C2 WNT8B MARF1 KIF5A DKK3 PDCL3 KIAA1549 TAAR5 SH3GL1 UMODL1 NBL1 AKR1C3 C1QTNF12 FSTL1 FAP DRD3 EXOC3
E2F7 DACH1 QTRT1 FUT9 NAA20 KRT32 ATP1B4 CNST ZNF469 CHRNA1 SP1 KCNE5 HOXC8 EPB41L1 AVEN PLCB2 SHROOM3 MYL7 HOXD12 NHLH1 SEMA7A TEAD4 FCGR2A PURB ARNT
AMIGO1 STON1-GTF2A1L CALHM2 GPCPD1 EIF3C SCGB3A2 GJD3 IQGAP2 MYH10 LRIG2 HYCC1 RGS6 SLC12A6 PLCL2 UBR1 TNFAIP2 ATP6V1H RAB43 ZNF354B OR10K2 OFD1 IGLL1 PIGT SDAD1 IFT80
HCRTR2 ATOH1 SPINK9 SLA CHST14 OXCT2 TMEFF2 TM4SF1 GFRA2 MYL11 TANC2 IRF4 HEXIM1 MYO5B CCR3 TDP2 KCNG2 GRK5 INPP5F ZACN COX6B1 ERCC6L KCNJ9 CDS1 OSR1
MISP CENPF FGD4 CLCN2 MTMR14 MIA2 AHI1 MS4A8 PALM3 MAPRE3 CADM3 SMYD2 MTG1 SLAMF8 TYK2 PPP1R1A KCNE4 DOCK9 TMEM54 SBK1 DPYD SLC22A8 KCNQ4 ARHGEF10 STXBP5
CHRNE PIGF NUP188 STOML2 MERTK TLX3 DOCK1 ATP6V1F SNRNP200 ASAP3 EMB TCF7 HAPLN4 VPS4B MYOZ2 ESYT3 HUWE1 TRIM54 SLC7A5P2 INSL3 SNED1 STXBP3 KIFC1 CYBB SUPT6H
SMAD9 MAP2K7 LARP1 ITGA7 CYB5R5 MMAB FGF13 CLDN6 SLC25A28 HSD17B7 NRAP KYAT3 ATP6V1E1 WDR11 HYKK IFT140 TRPV5 EGLN3 ITGB7 RPL39L OPN3 BAMBI PSMC5 SCO2 LHX6
DNAI2 COQ9 FOXB1 SFRP5 YAP1 VGLL4 CYB5R4 FZD2 HSPB6 KPNA3 PMS1 TAS2R16 IL33 LPAR5 BBC3 CT45A1 RRAD MAGT1 CKMT2 JAK1 KCNB2 KLK5 SKIC3 PARP14 FNDC1
FGF6 PLD6 KREMEN2 HDAC7 SLC1A6 SENP3 KRT79 ORAI1 PINX1 ABCB11 COX6A1 HLA-DRB3 NDUFA9 CNTN4 KIF5C PRDX3 STAU1 CYB5R1 SIN3B ARRB1 PPM1D PCTP RAX CYB5R2 APOL3
GTF2H5 DHRS7C VSIR FABP2 IKBKB CAP2 SOHLH1 PSMA5 HCAR1 MT1B PSMB9 ADORA3 INSC MBD3L1 PHF20 RAPGEF4 ATP5F1B CYTL1 FAT3 PUM2 THRA HLA-DPB1 LSM1 NLRP1 SAV1
ATP1B1 NKX2-3 PLA2G6 TMEM182 AGTRAP PICALM FZD4 PLEKHM3 JARID2 TLE2 CUL5 DDX46 HCST COPA DAZ1 TMEM100 GPD1L MRTFA HASPIN S1PR2 ANXA8 FGF21 DR1 STK35 PRKCA
CAPZA3 MPZL2 GNGT2 MBD3L2 S1PR3 OBSL1 DAZ2 ATP6V0D1 SUCLA2 CREM YBX3 SGK1 ANKH LEO1 PRKAR2A POP4 HOXA5 ADAD1 MPDZ SCMH1 IL4R EIF2S2 FBXO25 HCN3 TAL1
SMARCB1 WBP2NL RPS6KA1 PIGH PNKD CRIP3 AHCYL2 PARP3 IMPG1 NTPCR CCNG2 EDC3 UBA1 NEIL1 TBX2 MPL CARD16 FGF16 WDR77 CFAP20 SPAG5 PKD1L3 BCO2 RESP18 RHEB
TSPY1 HSPBP1 H1-10 FOXC1 EDC4 LRRC39 ASF1B RHCE DLEC1 EVA1A PCM1 SMOC2 DPYSL4 PTP4A2 BNIP3L BARX2 SLC38A2 CDH15 KPNA1 PCYT2 USP22 OR2AG1 C9 HAS3 NDEL1
TCF21 SULT1C2 TDRD5 TCL1B LNPEP VMAC MYMK CKB GPHA2 PRB2 SLC38A5 IRX5 RPL31 ATP2B4 BET1 GPIHBP1 STXBP4 NFATC2 FNDC5 AS3MT POPDC3 CHODL ATF2 RNF123 SMR3A
EEF1D SPZ1 HNRNPU PDE6D DERL3 NNAT NAGPA RO60 DDOST ST3GAL4 ALG3 FCGR1BP CHD1 RANGRF WDR26 GABARAPL2 CRHBP PCDH8 ABHD16A E2F1 RGS16 HOXD3 DHX15 FBXL22 MIR133B
ALKBH5 RBM24 DXO ELAC2 CELF4 APPL1 PALD1 SCAI LMCD1 ARHGDIB ATP5IF1 CXCL3 AKAP3 ADGRB3 BCL2L10 SYBU IL7R ESRRA SCN3B MXD1 CD300LG GYG2 ABCA4 ATF4 ORC3
GATM DDX42 FOXC2 PSMB6 GABARAPL1 YIPF2 IL3 NHLRC1 PGLYRP3 SWAP70 IGHV4-34 ADAM33 CCN4 HTR1D VIPAS39 CCDC9B ARVCF SSR3 HDAC3 AIM2 ISG20 CRTAP PRDM4 RARG MLF1
DEXI CRYM CDH16 MEIG1 MEOX1 BMP5 TSPY3 GPNMB TSPY10 CD164 DYNC2H1 PRRT2 ROBO1 MIR27B EVI5 SLMAP ABCC9 PTK2B GNB1L ANAPC10 MICU1 RBM4 EP300 S100A7 YARS2
MYOZ3 HTR1E APOL2 DCTD HOXC13 PSMD11 KLF7 RCOR2 LAYN LPAR2 ECHS1 METAP2 PLBD2 DCLK2 MAL2 TXN2 SCN7A CDC42BPB IGF2-AS IRAK1BP1 SMARCD1 NR2F2 ZFP14 FAT4 SDC4
HOXB9 COL15A1 PCDH1 NCAPD3 PLXND1 GYS2 SUV39H1 CDK2AP1 PLA2G7 FZD1 RAB4A MS4A1 MAZ CFDP1 NAB2 TESMIN FOXK1 CPA4 EMX2 S100A13 CAP1 AGTR2 INTS8 FGG SYNE2
ETV6 CNKSR2 HSPA5 RGPD1 OSM SLC26A6 ECE2 TXNRD2 KCNK18 ZNF667 L3MBTL1 MYH14 MDGA2 CYP2A13 CFHR1 ATP6AP2 CNTN5 NRN1 ZBTB16 MIR19A RNF13 DUSP6 POLDIP3 COPRS SIMC1
TXNL1 EGFL7 LAG3 DDX53 ITSN1 SCGB2A2 BHLHE23 KCNK3 GPRC5A CLEC4M OSBP APOL1 PCBD1 USO1 FAM20A BAG3 STIM2 ARX LSM5 NR4A1 BTAF1 STRBP PSMG3 SLC29A1 SMPD2
LCMT1 PMCH SLC38A4 ZNF587 UTS2R KCNA10 TAF7L POLR1C UBAP1 NPLOC4 ERCC3 E2F4 MT4 CCDC112 CES2 NR5A1 PLA2G4A MKRN3 BEX2 CTNND1 MICB SPPL2C CDC37L1 CTCF MMRN2
ANKRD17 NPHS2 MPZL1 RCAN2 DENND4C BIRC7 FKBP3 RAD23B PHLPP2 PANK2 JDP2 MFNG STAT6 CSF2RB CHRNB3 MAPDA RTN1 WWP1 MYOF ADAM12 BCL2L2 NNT GRID2 BEX1 AKR1B10
CSK SHOX2 RDH8 DARS1 SERPINA3 TNFSF4 SFN NLRC5 EDN2 KMT5B PLCG1 OCA2 PELP1 TFB2M RSPO3 HMMR IGHV3-9 SPIN3 APOBEC3A UNC13B LMX1B BRD7 UROS RPS28 GK
PCDHGC3 SCARF1 CELF1 ENAM SGPP1 PKP4 NEK7 TRIM21 C1QTNF6 OR13H1 ZNF79 H1-1 USP19 RSAD2 ROBO4 DOC2B LYAR PCGF1 MIR100 MLNR CRB3 UQCRC1 TAF7 VANGL1 HTR1F
P3H1 IGLV1-50 WNK3 EIF2B2 MRC2 SLCO6A1 C1QTNF9 XRN2 UBE3C MAP2K6 PSMA2 THAP11 FBXO5 KCNG1 UGT2A1 STEAP3 PAEP MIRLET7C MAP1A SPG11 IRX1 SERPINB5 TRAK1 IL18BP DBNL
PPM1K NEU2 LIMS2 KCTD6 CLTA XRN1 ZNF484 RHOQ RIMS3 GALNT1 CAMK2D TIRAP KIF1C BEST1 AK5 NHERF1 DIPK2A PSMB7 NR6A1 CRMP1 SLC25A19 PEPD PROK1 IL11RA LIMS3
FSTL3 MKLN1 MAGEC1 LUZP6 RAD9A ACOT1 YWHAH HORMAD1 SMC1B GPBAR1 DAPK3 PXT1 TGM6 AADAC AKAP10 C1QBP FOXF1 PTPRB CDY1 GOLIM4 FBXO43 LY6E SLC51A ACOT2 PRPF3
IDNK CD1D IGSF5 PPP4R3B MLH3 MYLK4 OR51E1 OTOP1 GRK6 ESD CACNB1 THAP1 INPP5B TOE1 PMM1 PSMB10 ZNF384 GATA2 NR4A2 CCNT2 SERHL CST6 MPP3 KCNB1 HSPB7
PDE4B CLDN14 TRAF3IP2 CTSV CRTAC1 ENPP3 EHHADH GPR3 USP32 COL9A1 RIPOR2 FOXA1 CD200 MCCC1 MAU2 AGBL4 ZFP36 GINS3 SFRP2 ADHFE1 HTR4 KIRREL2 PAX9 CES3 ISX
ATP7B CEBPD IPO5 HRG BPIFA2 HTR1B ITIH3 NEURL2 PDE1C HRH4 NDUFV1 PIAS1 TRPM6 TNFRSF10B KCNG3 CITED4 PCDH19 ETV4 PPAT KMT5C ERV3-1 E2F3 MKNK1 AKR1C1 KYAT1
DYNLT4 SLC10A4 LMX1A CDH17 ABRAXAS2 SPIB RAB11B TMEM88 ZNF521 CNTN1 PSG2 ATF1 TYMP TCF15 GP9 STX6 ADAM15 ACVR2B TAOK1 HEPH PIGR ZDHHC17 DIRAS3 MYO18B PPP1R3C
KLHDC2 FOXJ1 TLX1 SLC8B1 SLC26A4 IKZF3 ERO1B IGFN1 MT1A LTBR SUMO1 LGALS13 APOC1 COX6A2 BPI NRARP ECHDC2 OVCH1 NPY5R HES7 POMGNT1 HTN1 SSB MAP4K3 JUNB
MRGPRX3 DND1 TEN1 RIN2 PANX2 APOBEC3B KDM2B AKAP9 PRKCB KLK14 USF1 HUNK RASAL1 CNIH2 AMOTL2 HSD17B3 USB1 NAE1 LINGO1 SCN2B COL4A4 MMP26 LHX2 RHOT1 PLCH1
EPHA6 SNW1 PDLIM5 SCUBE1 HSPB3 ASIP BCAT1 PSAP PEX5 CSRNP3 GORASP1 MTHFD1 LRIT3 DEFB106B PGM5 ADAMTSL3 FAM120A TAC3 FKBP11 NEDD4L CCL27 NWD1 PTGFR CAMK1 GABRB2
TSPAN10 DUSP5 CDH9 AMIGO2 NRXN1 NDRG2 CUX2 BCAT2 GNLY GPATCH8 PI4KB PEG3 CALCB TLR6 MIR17 ARID5B RASSF3 PLA2G10 NDST1 NANOS2 SCARA5 MON2 ASB15 ARID3A ITGA3
COL11A2 DDAH1 RPP21 SATB2 RAD17 CASZ1 TEX11 PDCD4 NPFFR1 OIT3 IRF5 DEFA5 NEK4 KCNK10 DDN CD1C NPM2 PITX3 IGHA1 IFT74 RPS27 PTGES3 PDLIM4 VPS13A PRKAB1
DDIT4 DACT2 URB2 PDGFA VGLL3 MSH5 DLX5 EDDM3A GATAD1 NAPG TPBG FCMR MIR22 GOLGA2 IFT20 CCL16 AAMP FGL2 TSSK6 DNASE2B BCOR KIF18A PTK2 HNF1B TPP1
KLRC3 PRPF39 FGFRL1 LIPI PAAF1 NDUFAF2 NUDT1 PDE7A WFDC2 BCL2A1 GSTZ1 SELENOW SERPINA9 ETFDH RAB6B RCVRN SCNN1D TAGLN2 OSBPL8 YOD1 HOXA2 DNAAF11 DPYSL2 SPAG4 KLF3
SARDH MYL10 PTGER2 ADGRL3 ST13 DLGAP2 ACADVL MID1IP1 S100P ERBIN EXOSC8 PPP4R3A SH3TC2 PACSIN1 ZNF148 DUOXA1 ZIC2 E2F5 SERPINI1 WWC2 TRPV6 EREG GAL3ST1 PLCB4 KLK10
PEX1 PLD1 ACSS3 CLIC2 PHRF1 PTCD2 ADAMTS20 C3AR1 TPSG1 ADARB1 NRSN1 GK5 HPS1 GTF2IRD2 SLC67A1 C1QTNF3 RTN2 TP53BP2 KMO COL4A5 GRIP1 SLC12A1 MINDY3 TRA2B CAMK4
NELL1 KCNA3 TBXAS1 STXBP1 GDF2 NAV2 OXCT1 FRG1 CBR1 DPYSL5 ATP2B3 FKBP10 IFT46 RFC4 LCP2 CCNF CRYBA1 GTF2I SGCZ FRMD3 SLC2A11 SOHLH2 MCL1 MIR203A PSME4
PSPN TNFRSF18 VWCE AKR1C4 F13A1 TLR1 SLC11A2 CDYL NPSR1 SMPD3 ELAVL2 COL11A2P1 LAMA4 RGN SGSH S100G AK3 PRRX2 ETV5 FCGRT MUTYH
